Organism: Homo sapiens
Source: Rat Genome Database disease ontology annotations
Evidence codes: IAGP association of genotype and phenotype

Genes annotated directly (7):
- FGFR1 (fibroblast growth factor receptor 1): IAGP from ClinVar PMID:25741868
- KLB (klotho beta): IAGP from ClinVar PMID:25741868
- ARHGAP5 (Rho GTPase activating protein 5): IAGP from ClinVar PMID:25741868
- TUBB3 (tubulin beta 3 class III): IAGP from ClinVar PMID:25741868
- ARHGAP35 (Rho GTPase activating protein 35): IAGP from ClinVar PMID:25741868
- RAB3GAP2 (RAB3 GTPase activating non-catalytic protein subunit 2): IAGP from ClinVar; IAGP from OMIM; IAGP from ClinVar PMID:23420520; 2 more
- IGSF10 (immunoglobulin superfamily member 10): IAGP from ClinVar PMID:25741868

Disease: Martsolf syndrome 1
A syndrome characterized by intellectual deficit, congenital cataract, and hypogonadotropic hypogonadism that has material basis in homozygous or compound heterozygous mutation in RAB3GAP2 on chromosome 1q41.
Identifier: DOID:0111586
Synonyms: MARTS1
Parent terms: is a Martsolf Syndrome
